Organism: Homo sapiens
Source: Gene Ontology annotations
Aspect: biological process
Evidence codes: IDA direct assay

Genes annotated directly (1):
- FGF10 (fibroblast growth factor 10): involved in, IDA PMID:11923311

GO term: urothelial cell proliferation
The multiplication or reproduction of urothelial cells, resulting in the expansion of a cell population. Urothelial cells make up a layer of transitional epithelium in the wall of the bladder, ureter, and renal pelvis, external to the lamina propria.
Identifier: GO:0050674
Parent terms: is a epithelial cell proliferation
